# MLMA

Organism: Homo sapiens
Source: Harmonizome dataset COSMIC Cell Line Gene Mutation Profiles
Set type: cell line
Association: gene-cell line associations by mutation of gene in cell line
Measurement: gene mutation by data aggregation

cell line derived from haematopoietic_and_lymphoid_tissue (Catalogue of Somatic Mutations In Cancer)

Genes (558):
CRP, KANK2, LRBA, DOCK8, TMEM161A, MS4A13, NEB, ARMC3, ABHD6, JAML, LYPD6, FAM227A, MCOLN1, KALRN, HECW2, ADPRHL1, AGBL3, EGFL6, PGAP2, AHSG, SYTL2, P2RY2, EPS8, PDGFRB, SDR39U1,
ZBTB21, RPS6KA1, DYNC1H1, AP3B2, CCAR2, CCNT2, MTUS1, TGFBR3, PSTPIP1, KCNN4, CCDC92, ADAMTS1, PAK4, SHROOM2, FABP3, RPS6KB2, DENND1B, MUC2, CCDC88B, HLA-C, MED12L, KERA, TAS2R46, POMGNT1, RASA2,
LPP, ATP1A1-AS1, RC3H2, RFWD3, PCDHB6, ADGRB2, PPP1R3C, CSF3R, ZNG1A, ITGA2, TUBB6, POU4F2, BEND2, LOXL2, LTC4S, ADCY4, TRIM74, FBXL13, TTPA, DNAH17, FPR2, RASGRP2, MDGA2, MUC5B, DGKD,
CFAP65, TMC2, BRCA2, FERMT3, NDST3, GPATCH1, SENP6, ZNF714, BTBD7, EPAS1, CREBBP, DGKG, NOL10, JMJD4, CTSA, CFL1, ZNF318, DLG5, VWA5A, TARBP2, AIP, SPEN, PAOX, PLEKHA4, EPPK1,
PNMA3, GIT2, IL18BP, OR5H6, C2CD3, CNTN6, CCR5, ZNF236, CNR2, USP24, TAS2R13, DNAJC30, PTPRZ1, CAD, SPHKAP, STEAP3, DSC1, FAT4, CYP7B1, LRP5, CDH23, GALNT2, FCER1G, RICTOR, PTDSS2,
PLEKHG4B, HDAC6, CLPTM1, SLC44A3, PCDHB13, EXOC4, ZNF208, POM121L4P, FCRLB, FBLN1, RS1, PIWIL3, IGLL5, NCKAP5L, TTL, GRAMD1C, PSG5, SORL1, KCNQ1, ACSF2, ARMCX3, EGFL8, KRT37, PEX3, EFCAB7,
CTNNA2, VGLL3, LCTL, ITGAD, SH3BP2, DDHD1, THNSL2, DCST1, SCO2, ZC3H12A, DAW1, MCU, CNTROB, PTPN23, IQCE, RPL22L1, KLRC3, WFDC3, SLC45A1, FGF17, COL6A3, SLX4, ECT2L, PTEN, DDX60,
LIMD1, ELN, PKD2, NAP1L5, PLIN5, UTS2B, LMO7, ZNF181, PREPL, OR1N1, ZNF574, TP73, SP110, APOBR, SVEP1, HSPA2, GPR75, NLRP14, CERK, EPG5, DAZAP2, LRRN3, AMY2B, TMEM31, XKR3,
CCT6B, AMDHD2, CCDC102B, ADAMTS17, UBE4B, ADCY7, ROBO2, CC2D1B, TBC1D9B, HPR, SMTN, FBXO5, LIMCH1, PRMT3, SCARF1, NES, POU3F1, XXYLT1, MS4A4A, AHNAK2, ZNF839, NOLC1, BACH1, MEPE, CXCL6,
SEPTIN1, TXNRD3, CYP2S1, VPS13C, ACP3, UTRN, MUC5AC, SYCP2, ACRBP, DISP1, ACOT6, ADAMTSL2, AGXT2, SLC6A16, RHOU, POSTN, UGT2B4, CRIPAK, SPATA20, KEL, GRIN3B, ADORA3, DPP4, CHAF1A, ZNHIT3,
RECQL5, PTPRD, FCGR2B, SELENOV, PLXNB1, OPTN, ARHGAP39, GORASP1, IGSF3, GABRA1, ZNF451, RBKS, DEPDC5, TNRC18, CHL1, SH3PXD2A, TECPR1, KRT8, EPHA7, SLC9A9, PAPPA2, SATL1, TNXB, CKM, FLYWCH1,
ADCY6, ERICH1, TENM2, NLRP7, MYH14, KDM5A, PDLIM3, OR4S2, CNKSR2, KRABD3, RSPO2, SCNN1D, UCHL5, UBR2, SLC25A21, PRAM1, TET1, SUPT6H, SEC24A, SMAD1, KCNK6, LRR1, CARNS1, OGDHL, ASIC4,
DLG1, ZCCHC8, CATSPERB, RASAL2, KIAA1755, OPTC, FBXO46, IVD, ANKRD11, SAAL1, MUC12, NONO, FCGR1BP, LDHA, ASAH2, TNR, ATP2B4, SH3RF3, WT1, SLC25A34, MUC16, SYCP2L, TMEM217, CD109, TMC3,
ADCK1, VWA3A, OR51G1, MUC4, PHKA2, DCAF4L1, SLC66A1, CEP72, NUP153, ZDHHC15, DPYD, TDRD9, L1TD1, VASH2, ZDHHC1, PLA2G7, NOTCH3, CD163L1, PCDHB12, PDS5B, PRF1, POLR3C, DNMT1, EPB41L2, KATNIP,
KIAA1671, SMARCAL1, FBN2, PHIP, MRPL53, PPFIA4, RAG2, GLB1, CRPPA, MAP3K19, PER3, PDE10A, KBTBD4, DRAM1, INO80C, GAPVD1, ZFYVE16, PKN1, FOXJ2, OR2AG1, RETSAT, PTGER4, HSPG2, CIT, PECR,
TAF4B, SH3TC2, STK32B, SPAG17, RNF31, NTN4, SLIT1, SYT14, RASEF, ANKRD30B, SLAMF7, GRIPAP1, AGMO, RYR1, XYLT1, DCTD, WNT16, KIF4B, ANKRD12, FIBIN, NUP93, RFX8, EFCAB6, CLCA4, PCLO,
PTPRE, THPO, CEP170, OR6B3, UGT2A3, PLOD3, EID3, PPFIBP2, PASK, DOLK, BCL10, SIGLEC6, WAPL, LRP1, ABCB6, LPIN3, TPSG1, NPHS1, MRPL50, MUC17, XTBD1, TUBAL3, STAG2, CHRM3, CFAP52,
ARFGAP1, MEOX1, AUP1, GPALPP1, KRT32, TRRAP, DEFB127, CDKL5, LMNTD1, PRAMEF1, KHDRBS2, ZRSR2, TTN, CACNA1F, GAL3ST4, AIF1L, REST, ITPR3, CMYA5, CTSE, HEXD, NUP210L, HNRNPM, PHC1, RAPGEF5,
SLC6A6, THADA, KLHL27, OTOGL, PARP15, PLXNA4, ALG10, GPR132, TCF7, TLL1, CLEC10A, SHCBP1L, HYDIN, SP140L, CDC7, EP400, SLC9C2, FAT3, TINAG, OR8B12, FRG2, CFTR, SPTY2D1, SLC38A10, TACC2,
SRSF12, KRT82, CCDC40, PDCD1, NIN, ELAVL1, SNX8, CKAP5, PIKFYVE, UGGT2, LCAT, KRT73, TEP1, MUC6, CRISPLD1, CENPW, ZNF556, EPX, POU2AF1, TAS2R7, USP17L13, TATDN3, POLN, ACOD1, ABCC3,
SLC17A6, HSD17B2, SERPINB5, HMBS, SLC38A6, DST, ZSCAN1, COL7A1, PCDHGC3, FAM133B, ST7, PKHD1, TBC1D12, TMEM176A, DSP, CCDC106, SESTD1, GRIN1, RNH1, CLCA1, EEPD1, MAST3, IL1RAPL1, NOX5, MAOB,
NF1, PTPRK, ALMS1, MEP1B, NINL, DDX12P, LAMA3, ILF3, SLC7A8, FTO, JMY, RABGAP1, TBCD, IL27RA, WFDC12, LILRB3, TMEM94, ZC3HC1, NFIA, ADGRB3, EGR1, MMP12, COL4A2, DENND2B, SPTA1,
TIGD7, KIF24, FCGBP, ATP12A, MKI67, TP53, NADK, TMCC2
